# lung adenocarcinoma

Organism: Xenopus tropicalis
Source: Alliance of Genome Resources disease annotations
Evidence codes: IEA electronic annotation

A lung non-small cell carcinoma that derives from epithelial cells of glandular origin.

Associated genes (162):
- muc4.2: marker via orthology, IEA based on MUC4 (Hsa)
- dusp26: marker via orthology, IEA based on DUSP26 (Hsa)
- alx4: implicated via orthology, IEA based on ALX4 (Hsa)
- ccnd1: implicated via orthology, IEA based on CCND1 (Hsa) | marker via orthology, IEA based on CCND1 (Hsa)
- pou6f1: marker via orthology, IEA based on POU6F1 (Hsa)
- traf4 (TNF receptor associated factor 4): marker via orthology, IEA based on TRAF4 (Hsa)
- slc67a1: marker via orthology, IEA based on SLC67A1 (Hsa)
- htra4 (htra serine peptidase 4): implicated via orthology, IEA based on HTRA1 (Hsa)
- mhc1-uba13.4: marker via orthology, IEA based on AZGP1 (Hsa)
- clptm1l: marker via orthology, IEA based on CLPTM1L (Hsa) | implicated via orthology, IEA based on CLPTM1L (Hsa)
- mcl1: marker via orthology, IEA based on MCL1 (Hsa) | implicated via orthology, IEA based on MCL1 (Hsa)
- emsy: marker via orthology, IEA based on EMSY (Hsa)
- cdk6 (cyclin-dependent kinase 6): marker via orthology, IEA based on CDK6 (Hsa)
- fgfr4: implicated via orthology, IEA based on FGFR4 (Hsa)
- mhc1-uba12 (major histocompatibility complex, class 1, UB alpha chain, subfamily 12): marker via orthology, IEA based on AZGP1 (Hsa)
- mhc1-uba2.2: marker via orthology, IEA based on AZGP1 (Hsa)
- gsdme (gasdermin E): marker via orthology, IEA based on GSDME (Hsa)
- ptprb: marker via orthology, IEA based on PTPRB (Hsa)
- eef2.2: marker via orthology, IEA based on EEF2 (Hsa)
- pik3r1: marker via orthology, IEA based on PIK3R1 (Hsa)
- sox4: marker via orthology, IEA based on SOX4 (Hsa)
- mhc1-uba16.2: marker via orthology, IEA based on AZGP1 (Hsa)
- mhc1-uba1.2: marker via orthology, IEA based on AZGP1 (Hsa)
- sox30 (SRY-box transcription factor 30): marker via orthology, IEA based on SOX30 (Hsa)
- mhc1-uba16.3: marker via orthology, IEA based on AZGP1 (Hsa)
- chrna3l: implicated via orthology, IEA based on CHRNA3 (Hsa) | marker via orthology, IEA based on CHRNA3 (Hsa)
- col10a1: marker via orthology, IEA based on COL10A1 (Hsa)
- igf2r: implicated via orthology, IEA based on Igf2r (Rno)
- egfr: implicated via orthology, IEA based on EGFR (Hsa)
- fubp1: marker via orthology, IEA based on FUBP1 (Hsa)
- tns1: marker via orthology, IEA based on TNS1 (Hsa)
- ptpn13: implicated via orthology, IEA based on PTPN13 (Hsa) | marker via orthology, IEA based on PTPN13 (Hsa)
- msh2: implicated via orthology, IEA based on MSH2 (Hsa)
- hoxb7: marker via orthology, IEA based on HOXB7 (Hsa)
- cyp24a1 (cytochrome P450 family 24 subfamily A member 1): marker via orthology, IEA based on CYP24A1 (Hsa) | implicated via orthology, IEA based on CYP24A1 (Hsa)
- esco2 (establishment of sister chromatid cohesion N-acetyltransferase 2): implicated via orthology, IEA based on ESCO2 (Hsa)
- top2a: marker via orthology, IEA based on TOP2A (Hsa)
- map4k4: marker via orthology, IEA based on MAP4K4 (Hsa) | implicated via orthology, IEA based on MAP4K4 (Hsa)
- xrcc1: implicated via orthology, IEA based on XRCC1 (Hsa)
- adam28.3: implicated via orthology, IEA based on ADAM28 (Hsa) | marker via orthology, IEA based on ADAM28 (Hsa)
- LOC100490728: marker via orthology, IEA based on AZGP1 (Hsa)
- axin2: implicated via orthology, IEA based on AXIN2 (Hsa)
- ccnd2: implicated via orthology, IEA based on CCND2 (Hsa)
- mhc1-uba16: marker via orthology, IEA based on AZGP1 (Hsa)
- LOC101734942: implicated via orthology, IEA based on PTPRJ (Hsa)
- serpina3: marker via orthology, IEA based on SERPINA3 (Hsa)
- cdh1: implicated via orthology, IEA based on Cdh1 (Rno)
- mhc1-uca: marker via orthology, IEA based on AZGP1 (Hsa)
- spop: implicated via orthology, IEA based on SPOP (Hsa) | marker via orthology, IEA based on SPOP (Hsa)
- fas: marker via orthology, IEA based on FAS (Hsa)
- chrnb4: marker via orthology, IEA based on CHRNB4 (Hsa)
- map2k7: implicated via orthology, IEA based on MAP2K7 (Hsa)
- syt13: marker via orthology, IEA based on SYT13 (Hsa)
- iqsec1: implicated via orthology, IEA based on IQSEC1 (Hsa)
- snrpe: marker via orthology, IEA based on SNRPE (Hsa)
- pdcd1: marker via orthology, IEA based on PDCD1 (Hsa)
- mki67 (marker of proliferation Ki-67): marker via orthology, IEA based on MKI67 (Hsa)
- adam28: marker via orthology, IEA based on ADAM28 (Hsa) | implicated via orthology, IEA based on ADAM28 (Hsa)
- snrpb (small nuclear ribonucleoprotein polypeptides B and B1): marker via orthology, IEA based on SNRPB (Hsa)
- LOC116409544: implicated via orthology, IEA based on ADAM28 (Hsa) | marker via orthology, IEA based on ADAM28 (Hsa)
- e2f3: marker via orthology, IEA based on E2F3 (Hsa)
- ikzf1 (IKAROS family zinc finger 1): marker via orthology, IEA based on IKZF1 (Hsa)
- gjb2: implicated via orthology, IEA based on Gjb2 (Rno)
- zfhx3: implicated via orthology, IEA based on ZFHX3 (Hsa)
- hsp90b1: marker via orthology, IEA based on HSP90B1 (Hsa)
- erbb3: implicated via orthology, IEA based on ERBB3 (Hsa)
- il1r2: marker via orthology, IEA based on IL1R2 (Hsa)
- csf1r: marker via orthology, IEA based on CSF1R (Hsa)
- col6a6: implicated via orthology, IEA based on COL6A5 (Hsa)
- calr: implicated via orthology, IEA based on CALR (Hsa)
- srsf2: marker via orthology, IEA based on SRSF2 (Hsa)
- fut2: implicated via orthology, IEA based on FUT2 (Hsa)
- idh1: marker via orthology, IEA based on IDH1 (Hsa)
- prdm1: implicated via orthology, IEA based on PRDM1 (Hsa)
- timp3: marker via orthology, IEA based on TIMP3 (Hsa)
- LOC116409531: marker via orthology, IEA based on SOX30 (Hsa)
- rarb: implicated via orthology, IEA based on RARB (Hsa)
- fes: implicated via orthology, IEA based on FES (Hsa)
- idh2: marker via orthology, IEA based on IDH2 (Hsa)
- mhc1-uba13.3: marker via orthology, IEA based on AZGP1 (Hsa)
- cdk4 (cyclin-dependent kinase 4): marker via orthology, IEA based on CDK4 (Hsa)
- mhc1-uba7.6 (major histocompatibility complex, class 1, UB alpha chain, subfamily 7, member 6): marker via orthology, IEA based on AZGP1 (Hsa)
- chd4: implicated via orthology, IEA based on CHD4 (Hsa)
- btk: marker via orthology, IEA based on BTK (Hsa)
- src (SRC proto-oncogene, non-receptor tyrosine kinase): marker via orthology, IEA based on SRC (Hsa)
- nell2: marker via orthology, IEA based on NELL2 (Hsa)
- fut1: implicated via orthology, IEA based on FUT2 (Hsa)
- adam28.4: implicated via orthology, IEA based on ADAM28 (Hsa) | marker via orthology, IEA based on ADAM28 (Hsa)
- nuf2: marker via orthology, IEA based on NUF2 (Hsa)
- ercc6: marker via orthology, IEA based on ERCC6 (Hsa)
- sdc1: marker via orthology, IEA based on SDC1 (Hsa)
- jmjd6: marker via orthology, IEA based on JMJD6 (Hsa)
- abce1: marker via orthology, IEA based on ABCE1 (Hsa)
- cbx7: marker via orthology, IEA based on CBX7 (Hsa)
- tert: implicated via orthology, IEA based on TERT (Hsa)
- bhlhe41: marker via orthology, IEA based on BHLHE41 (Hsa)
- chrna5 (cholinergic receptor nicotinic alpha 5 subunit): marker via orthology, IEA based on CHRNA5 (Hsa) | implicated via orthology, IEA based on CHRNA5 (Hsa)
- htra1: implicated via orthology, IEA based on HTRA1 (Hsa)
- ptch1: implicated via orthology, IEA based on PTCH1 (Hsa)
- erbb2 (erb-b2 receptor tyrosine kinase 2): implicated via orthology, IEA based on ERBB2 (Hsa)
- runx1 (RUNX family transcription factor 1): marker via orthology, IEA based on RUNX1 (Hsa)
- ezh2: marker via orthology, IEA based on EZH2 (Hsa)
- erbb4: implicated via orthology, IEA based on ERBB4 (Hsa)
- cadm1: marker via orthology, IEA based on Cadm1 (Rno)
- cd44: marker via orthology, IEA based on CD44 (Hsa)
- cdh3: implicated via orthology, IEA based on Cdh1 (Rno)
- mhc1-uba4: marker via orthology, IEA based on AZGP1 (Hsa)
- fut8: marker via orthology, IEA based on FUT8 (Hsa)
- LOC116407803: marker via orthology, IEA based on ITGAD (Hsa)
- cdc73: marker via orthology, IEA based on CDC73 (Hsa)
- cbx5: marker via orthology, IEA based on CBX5 (Hsa)
- LOC108644502: marker via orthology, IEA based on SYT13 (Hsa)
- prnp: marker via orthology, IEA based on PRNP (Hsa)
- dpt: marker via orthology, IEA based on DPT (Hsa)
- LOC100497569: implicated via orthology, IEA based on FUT2 (Hsa)
- slc7a5: marker via orthology, IEA based on SLC7A5 (Hsa)
- kmt2c: marker via orthology, IEA based on KMT2C (Hsa) | implicated via orthology, IEA based on KMT2C (Hsa)
- gpx3: marker via orthology, IEA based on GPX3 (Hsa)
- LOC101735096: marker via orthology, IEA based on ITGAD (Hsa)
- atrx: marker via orthology, IEA based on ATRX (Hsa)
- plod2: marker via orthology, IEA based on PLOD2 (Hsa)
- mhc1-uaa: marker via orthology, IEA based on AZGP1 (Hsa)
- xpo1: marker via orthology, IEA based on XPO1 (Hsa)
- slc3a2 (solute carrier family 3 (amino acid transporter heavy chain), member 2): marker via orthology, IEA based on SLC3A2 (Hsa)
- mhc1-uba6: marker via orthology, IEA based on AZGP1 (Hsa)
- kras: implicated via orthology, IEA based on KRAS (Hsa), Kras (Rno)
- mhc1-uda: marker via orthology, IEA based on AZGP1 (Hsa)
- eef2: marker via orthology, IEA based on EEF2 (Hsa)
- mier3: implicated via orthology, IEA based on MIER3 (Hsa)
- e2f1: marker via orthology, IEA based on E2F1 (Hsa)
- slc1a5: marker via orthology, IEA based on SLC1A5 (Hsa)
- setd2: implicated via orthology, IEA based on SETD2 (Hsa)
- fgf9: marker via orthology, IEA based on FGF9 (Hsa)
- lrp1b: implicated via orthology, IEA based on LRP1B (Hsa)
- anapc2: marker via orthology, IEA based on ANAPC2 (Hsa)
- ehf: marker via orthology, IEA based on EHF (Hsa)
- myc: implicated via orthology, IEA based on MYC (Hsa)
- mhc1-uba5: marker via orthology, IEA based on AZGP1 (Hsa)
- foxa1: marker via orthology, IEA based on FOXA1 (Hsa)
- emx2: marker via orthology, IEA based on EMX2 (Hsa)
- jun: marker via orthology, IEA based on JUN (Hsa)
- LOC105946911: implicated via orthology, IEA based on ADAM28 (Hsa) | marker via orthology, IEA based on ADAM28 (Hsa)
- ergic3: marker via orthology, IEA based on ERGIC3 (Hsa)
- akr1a1: marker via orthology, IEA based on AKR1A1 (Hsa)
- adam28.2: implicated via orthology, IEA based on ADAM28 (Hsa) | marker via orthology, IEA based on ADAM28 (Hsa)
- ampd1: marker via orthology, IEA based on AMPD1 (Hsa)
- muc1 (mucin 1, cell surface associated): marker via orthology, IEA based on MUC1 (Hsa)
- ehmt2: marker via orthology, IEA based on EHMT2 (Hsa)
- eef2k: marker via orthology, IEA based on EEF2K (Hsa)
- xpc: marker via orthology, IEA based on XPC (Hsa)
- ubr5: implicated via orthology, IEA based on UBR5 (Hsa)
- itgad (integrin subunit alpha D): marker via orthology, IEA based on ITGAD (Hsa)
- plcg1: marker via orthology, IEA based on PLCG1 (Hsa)
- mhc1-uba13: marker via orthology, IEA based on AZGP1 (Hsa)
- cxcr4: marker via orthology, IEA based on CXCR4 (Hsa)
- sult1a1: implicated via orthology, IEA based on SULT1A1 (Hsa)
- LOC100487812: implicated via orthology, IEA based on FUT2 (Hsa)
- srsf1: marker via orthology, IEA based on SRSF1 (Hsa)
- jak2: implicated via orthology, IEA based on JAK2 (Hsa)
- egf: implicated via orthology, IEA based on EGF (Hsa)
- foxp1: marker via orthology, IEA based on Foxp1 (Rno)
- map2k1: marker via orthology, IEA based on MAP2K1 (Hsa)

Further genes annotated to more specific terms (5):
- egr1 (early growth response 1)
- dnmt1 (DNA methyltransferase 1)
- tp53 (tumor protein p53)
- LOC100490385 (glutathione S-transferase P 1)
- LOC101730710 (glutathione S-transferase P 1)

Identifier: DOID:3910
Synonyms: adenocarcinoma of lung; bronchogenic lung adenocarcinoma; LUAD; nonsmall cell adenocarcinoma; non-small cell lung adenocarcinoma; PADC
Parent terms: is a adenocarcinoma; is a lung non-small cell carcinoma
Child terms with annotated genes: bronchiolo-alveolar adenocarcinoma (9)
